Set: imaginal disc-derived male genitalia morphogenesis (GO:0048803)
Species: Drosophila melanogaster
Database: FlyEnrichr library GO Biological Process 2018
Set type: genes annotated to a Gene Ontology biological process

Genes (18):
bsk, otk2, mys, Vps25, slpr, Myo31DF, Myo61F, Rab5, Uvrag, rpr, Fas2, Pvr, scaf, otk, N, puc, hep, tnc
